Gene set: PMC6547541-13059 2019 1713 MOESM2 ESM.xlsx-Eig DN-Unnamed 72
Species: Homo sapiens
Database: Enrichr library Rummagene signatures
Study: PMC6547541
Set type: gene sets mined from supplementary tables of open-access papers
Resource: https://rummagene.com/

Labelled down (18):
- RHOD (ras homolog family member D)
- SLC9A1 (solute carrier family 9 member A1)
- SMO (smoothened, frizzled class receptor)
- TARBP2 (TARBP2 subunit of RISC loading complex)
- TCEA3 (transcription elongation factor A3)
- TCF3 (transcription factor 3)
- TLR3 (toll like receptor 3)
- TNFRSF10A (TNF receptor superfamily member 10a)
- TNFRSF10B (TNF receptor superfamily member 10b)
- TNFRSF10C (TNF receptor superfamily member 10c)
- TNFRSF10D (TNF receptor superfamily member 10d)
- TPD52L1 (TPD52 like 1)
- TRAF4 (TNF receptor associated factor 4)
- TRAF7 (TNF receptor associated factor 7)
- TRIM31 (tripartite motif containing 31)
- UGT1A6 (UDP glucuronosyltransferase family 1 member A6)
- ZBTB16 (zinc finger and BTB domain containing 16)
- ZFP36L1 (ZFP36 like 1 zinc finger CCCH-type)
